# gene expression (part 1 of 2)

Organism: Mus musculus
Source: Gene Ontology annotations
Aspect: biological process
Further genes annotated only to more specific terms: 4475
Evidence codes: IDA direct assay; IEA electronic annotation; IGI genetic interaction; IMP mutant phenotype; IPI physical interaction; ISO sequence orthology; ISS sequence or structural similarity

The process in which a gene's sequence is converted into a mature gene product (protein or RNA). This includes the production of an RNA transcript and its processing, as well as translation and maturation for protein-coding genes.

Genes annotated directly (539):
- 9630013A20Rik (RIKEN cDNA 9630013A20 gene): acts upstream of or within, IMP PMID:28041882
- A2ml1 (alpha-2-macroglobulin like 1): acts upstream of or within, IMP (occurs in middle ear; has input Dsp) PMID:38759260
- Abcb1a: acts upstream of or within, IMP (part of response to xenobiotic stimulus) PMID:30146480
- Abcb1b: acts upstream of or within, IMP (part of response to xenobiotic stimulus) PMID:30146480
- Abcc1 (ATP-binding cassette, sub-family C member 1): acts upstream of or within, IMP (has input Nos2) PMID:17169333; IMP (part of response to angiotensin; occurs in aorta) PMID:17272743; IMP PMID:26822305; IMP (part of response to xenobiotic stimulus) PMID:26822305; 3 more
- Abcc2: acts upstream of or within, IMP (occurs in liver; has input Abcc4) PMID:16421286; IMP (occurs in renal cortex; has input Abcc4) PMID:16421286; IMP (has input Gclc) PMID:24039982
- Abcc6: involved in, IEA; ISO (part of ATP metabolic process; part of phosphate ion homeostasis; occurs in extracellular region; has input Alpl; has input Enpp1) PMID:28592560
- Abcc9: acts upstream of or within, IMP PMID:11934987
- Abcg2: acts upstream of or within, IMP (has input Nfe2l2; has input Hmox1; has input Icam1; has input Cma1) PMID:22578166; IMP PMID:23136123
- Acbd7 (acyl-Coenzyme A binding domain containing 7): acts upstream of or within, IDA PMID:26880548
- Actn4: acts upstream of or within, IMP PMID:16501493
- Adam2: acts upstream of or within, IMP PMID:16407499
- Adam29: acts upstream of or within, IMP PMID:38966569
- Adam3: acts upstream of or within, IMP PMID:16407499
- Adgrf2: acts upstream of or within, IMP (occurs in tooth epithelium; has input Klk4) PMID:36929047
- Adgrf4: acts upstream of or within, IMP (occurs in tooth epithelium; has input Klk4) PMID:36929047
- Adipoq: acts upstream of or within positive effect, IDA (has input Mir883b) PMID:23015294
- Ago2: acts upstream of or within, IMP PMID:27253412
- Agtr1a: involved in, IMP PMID:24206662
- Akap5: acts upstream of or within, IMP (has input Kcnq2) PMID:23259949; IMP (has input Kcnq3) PMID:23259949
- Akt1: acts upstream of or within, IMP PMID:12851395 | acts upstream of or within positive effect, IMP PMID:31272455
- Ang2: involved in, IDA PMID:25313067; IDA PMID:28096417
- Angpt2: acts upstream of or within, ISO PMID:28179430
- Ank: involved in, IMP (part of bone mineralization; part of phosphate ion homeostasis; part of calcium ion homeostasis; part of response to sodium phosphate; occurs in calvarial osteoblast) PMID:12817751; IMP (occurs in aorta) PMID:15625282; IDA (part of cementum mineralization; occurs in cementum; has input Sp7) PMID:31059863; IMP (part of cementum mineralization; occurs in cementum; has input Sp7) PMID:31059863
- Ankrd11: acts upstream of or within, IMP PMID:25413698; IMP PMID:25556659; IMP PMID:38951500
- Ap3b1: involved in, IMP (occurs in platelet; has input Slc35d3) PMID:22611153
- Ap5z1: acts upstream of or within, IMP PMID:37871017
- Apoe: acts upstream of or within negative effect, IGI with Apoe (has input Tnf; has input Cd36; has input Sra1; has input Cd68; has input Il1b) PMID:26397958
- App: acts upstream of or within, IMP PMID:30902970
- Ar: acts upstream of or within, IMP (has input Aard) PMID:27959439
- Armc5: acts upstream of or within, IDA (occurs in white fat; has input Scd1) PMID:39491648; IMP (occurs in adipocyte; has input Scd1) PMID:39491648; IMP (occurs in white fat; has input Srebf1; has input Scd1) PMID:39491648
- Arpp21: acts upstream of or within, IMP (has input Rag1) PMID:38467629
- Arsg: acts upstream of or within, IMP PMID:26975023
- Arv1: acts upstream of or within, IMP (has input Ppara; has input Cyp7a1; has input Srebf1; has input Ptgis; has input Nr1h4) PMID:29491146
- Asb3: acts upstream of or within, IMP (occurs in colon) PMID:39162488
- Atf2: involved in, IMP (has input Rbl1; has input Rb1) PMID:18638549; IMP (part of growth plate cartilage chondrocyte differentiation; has input Col10a1) PMID:18638549; IMP (part of growth plate cartilage chondrocyte proliferation; part of regulation of cell cycle checkpoint; has input Mki67) PMID:18638549; IMP (part of cellular response to anisomycin; has input Foxp3) PMID:19584270; 3 more
- Atf4: acts upstream of or within, IDA (occurs in small intestine; has input Abcg2) PMID:22396548
- B3glct: acts upstream of or within, IMP PMID:33909046
- Bap1: involved in, IMP PMID:22878500
- Bbip1: acts upstream of or within, IMP PMID:27687499
- Bbln: acts upstream of or within, IMP PMID:32569872
- Bbs4: acts upstream of or within, IMP PMID:27687499
- Bend2: acts upstream of or within, IMP PMID:35613276
- Bloc1s5: involved in, IMP (has input Arpc5; has input Arpc2; has input Bloc1s5) PMID:27927957; ISO (has input Arpc5; has input Arpc2; has input Bloc1s5) PMID:27927957
- Bloc1s6: acts upstream of or within, IMP PMID:16439805; IMP PMID:28701731; IGI with Fbn1 PMID:29112946; IMP PMID:30498428 | involved in, IMP (has input Mfap5) PMID:16439805; IGI with Fbn1 PMID:17496220; IGI with Fbn1 (occurs in skin; has input Ifng; has input Tnfsf13b; has input Il10; has input Il6) PMID:17581616; IGI with Smad3 (has input Ccn3; has input Fbn1) PMID:20182440; 8 more
- Bloodlinc: acts upstream of or within, IDA PMID:28636939; IMP PMID:28636939
- Blvra: acts upstream of or within, IMP (has input Tlr4) PMID:22042868; IMP PMID:25239864; IMP PMID:27738106; IMP (part of response to lipopolysaccharide; occurs in macrophage; has input Cxcl10; has input C5ar1; has input Ccl5) PMID:30952817
- Bmal1: acts upstream of or within, IMP PMID:26945058
- Bmp2: involved in, IDA (has input Shh; has input Fgf8) PMID:12397106
- Bmp4: involved in, IDA (part of specification of segmental identity, mandibular segment; has input Nog; has input Chrd; has input Fgf8) PMID:11784076
- Brinp1: acts upstream of or within, IMP PMID:25732823
- C1qtnf4 (C1q and tumor necrosis factor related protein 4): acts upstream of or within, IDA PMID:31917347
- Ca10: acts upstream of or within, IDA (occurs in cell surface) PMID:28154140
- Cables2: acts upstream of or within, IMP (occurs in gastrula cell; has input Rps21) PMID:33949947
- Cabp7: acts upstream of or within, IMP (occurs in muscle cell) PMID:38327785
- Cacna1f (calcium channel, voltage-dependent, alpha 1F subunit): acts upstream of or within, IMP PMID:29590623
- Caln1: acts upstream of or within, IMP (occurs in dendrite) PMID:37355986
- Camk4: acts upstream of or within, IMP (has input Arpp21) PMID:38467629
- Capsl: acts upstream of or within, IMP PMID:39264149
- Card6: acts upstream of or within, IMP PMID:32102753
- Carm1: acts upstream of or within, IMP (occurs in embryonic stem cell) PMID:21874018
- Cbx1: acts upstream of or within, IMP (occurs in embryonic stem cell) PMID:21874018
- Cbx3: acts upstream of or within, IMP (occurs in embryonic stem cell) PMID:21874018
- Ccdc134: acts upstream of or within, IMP (has input Atxn1) PMID:34382738
- Ccdc146: acts upstream of or within, IMP PMID:38038747; IMP PMID:39245651
- Ccdc159: acts upstream of or within, IMP PMID:38236177
- Ccdc93: acts upstream of or within, IMP (has input Bnip3l; has input Prkn) PMID:39250516
- Cd2ap: acts upstream of or within, IMP PMID:15213232; IMP PMID:16501493; IMP PMID:22203040; IGI with Inppl1 PMID:28878342; 1 more
- Cdan1: acts upstream of or within, IMP (has input Gata2; has input Spi1; has input Runx1) PMID:34234691
- Celf1: acts upstream of or within, IMP PMID:28763438
- Cep112: acts upstream of or within, IMP PMID:39349455
- Cers2: involved in, IMP (occurs in liver; has input Tnfaip3; has input Mir694; has input Alb) PMID:25333455
- Cfap119: acts upstream of or within, IMP (has input Cabcoco1) PMID:37601242
- Cfap161: acts upstream of or within, IMP PMID:34172766
- Cfap52: acts upstream of or within, IMP PMID:37236356
- Cfap70: acts upstream of or within, IMP PMID:37352829
- Cfh (complement component factor h): acts upstream of or within, IMP PMID:15574507; IMP (has input Cd55) PMID:23844226; IMP PMID:24929970
- Cfi: acts upstream of or within, IMP (has input Cfb; has input Cfh) PMID:18202746
- Chaer1: involved in, IMP PMID:27618650
- Chd1: acts upstream of or within, IMP (occurs in embryonic stem cell) PMID:21874018 | involved in, IEA
- Chd2: involved in, IMP (occurs in embryonic fibroblast) PMID:27783602; IEA
- Chrd: involved in, IMP (part of chordate pharynx development; has input Tbx1) PMID:12810603
- Cldn17: acts upstream of or within, IMP PMID:35681477
- Clock (clock circadian regulator): acts upstream of or within, IMP (occurs in small intestine; has input Abcg2) PMID:22396548
- Cmtm6: acts upstream of or within, IMP (has input Tjp1) PMID:38165704
- Cmtm7: acts upstream of or within, IMP PMID:32022930
- Cnot3: acts upstream of or within, IMP (occurs in embryonic stem cell) PMID:21874018
- Cntnap2: involved in, IMP (part of transmission of nerve impulse; occurs in dorsal root ganglion; has input Kcna5) PMID:29429934; IMP (occurs in corpus striatum; has input Hcn4; has input Pvalb) PMID:30116174; IMP PMID:30816216
- Col3a1: involved in, IMP (has input Col1a1) PMID:17960558; IMP (has input Col3a1; has input Col1a1) PMID:25330296
- Col6a1: acts upstream of or within, IMP PMID:19114551; IMP PMID:20716577; IMP PMID:20951202; IMP PMID:21037586; 7 more
- Colgalt2: acts upstream of or within, IMP PMID:30355948
- Commd3: acts upstream of or within, IMP PMID:37072858
- Comt: acts upstream of or within, IMP PMID:19139376; IMP PMID:19770404; IMP PMID:20075204; IMP PMID:22169008; 2 more
- Cp: acts upstream of or within, IMP PMID:36261001
- Creb1: acts upstream of or within, IMP PMID:28763438
- Csmd1: acts upstream of or within, IMP PMID:33530646
- Cst5: involved in, IMP (part of endochondral ossification; part of bone mineralization; part of calcium ion homeostasis; occurs in growth plate cartilage chondrocyte; has input Enpp1) PMID:16680148
- Ctcf: acts upstream of or within, IMP PMID:28846746
- Ctnnb1: acts upstream of or within, IMP PMID:25083995
- Cul3: involved in, IMP PMID:25250572
- Cul4b: involved in, IMP (occurs in neural progenitor cell; has input Gfap; has input Ptgds) PMID:26025376
- Cwh43: acts upstream of or within, IMP PMID:34380733; IMP (has input L1cam) PMID:34380733
- Cybc1: acts upstream of or within, IMP PMID:31862710
- Cytl1: acts upstream of or within, IDA (has input Tgfb2) PMID:27835665
- Dapl1: acts upstream of or within, IMP (has input Cdkn1a) PMID:28334846; IMP (occurs in Leydig cell) PMID:34535743
- Dbx2: acts upstream of or within, IDA PMID:37605090
- Dcaf11: acts upstream of or within, IMP (occurs in brain) PMID:38242270; IMP (has input Nfe2l2) PMID:38301772
- Dcaf17: acts upstream of or within, IMP (occurs in spermatocyte) PMID:36509865
- Dchs1: acts upstream of or within, IMP (occurs in mitral valve) PMID:35200715
- Ddc: acts upstream of or within, IMP PMID:22169008
- Ddit3: involved in, IGI with Enpp1 (has input Runx2) PMID:24530784
- Ddx17: involved in, IMP (occurs in macrophage; has input Abca1) PMID:29431742
- Diaph1: acts upstream of or within, IDA PMID:21278336
- Diaph3: acts upstream of or within, IDA PMID:21278336; IMP PMID:32576838; IMP PMID:33036023
- Dip2c: acts upstream of or within, IMP PMID:32707302
- Dipk1c: acts upstream of or within, IMP PMID:35858575
- Dlx3: involved in, IMP (has input Gata3; has input Hoxc13) PMID:18684741
- Dmd: acts upstream of or within, IMP PMID:20716577; IGI with Large1 PMID:23798567; IMP PMID:24753587
- Dmkn (dermokine): acts upstream of or within, IMP PMID:31669414
- Dnmt1: acts upstream of or within, IMP (occurs in embryonic stem cell) PMID:21874018
- Dnmt3l: acts upstream of or within, IMP (occurs in embryonic stem cell) PMID:21874018
- Dot1l: acts upstream of or within negative effect, IDA (part of sodium ion transport; has input Scnn1a; has input Scnn1g; has input Scnn1b) PMID:20427473; IMP (part of sodium ion transport; has input Scnn1a; has input Scnn1g; has input Scnn1b) PMID:20427473
- Dppa4: acts upstream of or within, IMP (occurs in embryonic stem cell) PMID:21874018
- Dreh: acts upstream of or within negative effect, IMP (has input Vim) PMID:23239537
- Dtnbp1: involved in, IMP PMID:22423091; IMP (has input Arpc5; has input Arpc2) PMID:27927957; ISO (has input Arpc5; has input Arpc2) PMID:27927957
- Ece1: involved in, IMP (part of axon guidance; part of embryonic heart tube development; part of semaphorin-plexin signaling pathway; part of sympathetic neuron axon guidance; occurs in sympathetic ganglion) PMID:30735130; IEA
- Eda: acts upstream of or within, IMP (occurs in elbow skin) PMID:17673451
- Edn1: involved in, IMP (has input Ednra) PMID:20516397; IDA (has input Tbx5) PMID:20929948; IDA PMID:24722437; IMP (part of axon guidance; part of gene expression; part of embryonic heart tube development; part of semaphorin-plexin signaling pathway; part of sympathetic neuron axon guidance) PMID:30735130; 1 more
- Ednra: involved in, IMP (has input Tbx5; has input Tbx2) PMID:20929948; IGI with Ednrb PMID:24722437; IGI with Ednra PMID:24722437; IMP (part of axon guidance; part of embryonic heart tube development; part of semaphorin-plexin signaling pathway; part of sympathetic neuron axon guidance; occurs in sympathetic ganglion) PMID:30735130; 1 more
- Ednrb: involved in, IMP (has input Dlx5; has input Dlx6) PMID:18199583; IGI with Ednrb PMID:24722437; IGI with Ednra PMID:24722437
- Eed: acts upstream of or within, IMP (occurs in embryonic stem cell) PMID:21874018
- Egfr: acts upstream of or within, IMP PMID:28790147
- Egr2: acts upstream of or within negative effect, IMP (has input Il6; has input Ptgs2; has input Ccl2) PMID:26941017 | involved in, IMP (occurs in semilunar valve; has input Col3a1; has input Col1a1; has input Col1a2) PMID:25344368
- Ehmt2 (euchromatic histone lysine N-methyltransferase 2): acts upstream of or within, IMP (occurs in embryonic stem cell) PMID:21874018
- Elfn2: acts upstream of or within, IMP PMID:32879010
- Elk1: acts upstream of or within, IMP (has input Itgb1; has input Itgb5; has input Itgb6) PMID:31877385
- Elmod3: acts upstream of or within, IMP PMID:31628468
- En2: acts upstream of or within, IMP (has input Grm5; has input Fmr1; has input Gabrb3) PMID:26559723; IMP (has input Gabrb3) PMID:32244845
- Enpp1: involved in, IMP (part of bone mineralization; part of phosphate ion homeostasis; part of calcium ion homeostasis; part of response to sodium phosphate; occurs in calvarial osteoblast) PMID:12817751; IMP (occurs in cartilage) PMID:15625282; IMP (part of spinal cord development; part of central nervous system myelination; part of axon regeneration; part of neuron apoptotic process; occurs in neuron) PMID:21935678; IMP (part of spinal cord development; part of central nervous system myelination; part of axon regeneration; part of oligodendrocyte apoptotic process; occurs in oligodendrocyte) PMID:21935678; 11 more
- Eomes: involved in, IMP (occurs in neocortex; has input Tbr1; has input Gadd45a; has input Dnmt3a; has input Mbd2) PMID:30186101
- Ep400: acts upstream of or within, IMP (occurs in embryonic stem cell) PMID:21874018
- Epas1: acts upstream of or within, IMP PMID:25414188
- Epg5: acts upstream of or within, IMP PMID:26764600; IMP PMID:27715390; IMP PMID:31628468; IMP PMID:34520306
- Epsti1: acts upstream of or within, IMP PMID:29217193
- Errfi1: acts upstream of or within, IMP PMID:19439667; IMP PMID:20018910; IGI with Pten PMID:20418913; IMP PMID:22912762; 3 more
- Esrrb: acts upstream of or within, IMP (occurs in embryonic stem cell) PMID:21874018
- Etnppl (ethanolamine phosphate phospholyase): acts upstream of or within, IMP PMID:39312446
- Ext1: acts upstream of or within, IMP (has input Nanog) PMID:20022960; IMP (part of ossification; part of bone growth) PMID:21185280; IMP PMID:23458899; IMP PMID:23958822; 5 more
- Ext2: acts upstream of or within positive effect, IDA (has input Ndst1) PMID:18337501; IMP (has input Ndst1) PMID:18337501
- Ezh2: acts upstream of or within, IMP (occurs in embryonic stem cell) PMID:21874018
- Fabp1: acts upstream of or within, IMP (occurs in cytosol; has input Scp2) PMID:12670956; IMP (has input Dbi; has input Scp2) PMID:14516204; IMP (occurs in liver; has input Hmgcs1) PMID:14656998; IMP (occurs in hepatocyte) PMID:15155724; 20 more
- Fads3: acts upstream of or within, IMP PMID:28838557
- Fam114a1: acts upstream of or within, IMP PMID:35671117
- Fam168b: acts upstream of or within, IMP PMID:20716133
- Fam222a: acts upstream of or within, IMP PMID:37942611
- Fam3a: acts upstream of or within, IDA PMID:31944392; IMP PMID:31944392
- Fam3c: acts upstream of or within, IDA (happens during response to glucose) PMID:28246289; IDA PMID:37226685
- Fancb: acts upstream of or within, IMP PMID:26658157
- Fance: acts upstream of or within, IMP PMID:35671285
- Fas: acts upstream of or within, IMP (occurs in T cell) PMID:7602121
- Fbn1: acts upstream of or within, IMP PMID:16439805; IMP PMID:17581616; IGI with Bloc1s6 PMID:29112946 | involved in, IMP (has input Mfap5) PMID:16439805; IGI with Bloc1s6 PMID:17496220; IGI with Bloc1s6 (occurs in skin; has input Ifng; has input Tnfsf13b; has input Il10; has input Il6) PMID:17581616
- Fbxo30: acts upstream of or within, IMP PMID:30980108
- Fbxo41: acts upstream of or within, IMP PMID:35372812
- Fchsd1: acts upstream of or within, IMP PMID:34168078
- Fgfr1: involved in, IDA (part of cementum mineralization; occurs in cementum; has input Sp7) PMID:31059863; IMP (part of cementum mineralization; occurs in cementum; has input Sp7) PMID:31059863
- Fhip2b: acts upstream of or within, IMP PMID:31862898
- Filip1l: acts upstream of or within, IMP PMID:26655467; IMP PMID:38232727
- Firre: acts upstream of or within, IMP PMID:26048247; IMP PMID:31723143 | involved in, IMP PMID:26048247
- Fkrp: acts upstream of or within, IMP PMID:22270369; IMP PMID:23591631; IMP PMID:27711214; IMP PMID:29320543; 1 more
- Flvcr2: acts upstream of or within, IMP PMID:32369453; ISS PMID:39300060
- Fmn1 (formin 1): acts upstream of or within, IMP (occurs in lung) PMID:17554679; IMP (occurs in metanephros) PMID:17554679
- Fosl1: acts upstream of or within, IMP PMID:30990796
- Fosl2: acts upstream of or within, IMP PMID:18548006; IMP PMID:19620306; IMP PMID:20837772; IDA PMID:22326952; 12 more
- Foxa2: involved in, IMP PMID:29659575
- Foxj1: acts upstream of or within, IMP PMID:34172766
- Foxo1: acts upstream of or within, IGI with Hmga1 PMID:29867121
- Foxo3: acts upstream of or within, IDA (has input Filip1l) PMID:38232727
- Foxp2: involved in, IMP (has input Cntnap2) PMID:22133810
- Foxp3: acts upstream of or within, IMP (has input Flicr) PMID:28396406
- Frey1 (Frey regulator of sperm-oocyte fusion 1): acts upstream of or within, IMP PMID:36787362
- Fus: acts upstream of or within, IGI with Taf15 PMID:27378374; IMP PMID:27378374
- Fyn: acts upstream of or within, IGI with Cd2ap PMID:31461442
- Galnt3: acts upstream of or within, IDA PMID:25107907
- Gata3 (GATA binding protein 3): involved in, IMP (has input Alox12e; has input Smpd3; has input Sgpp1; has input Lipe) PMID:27208706
- Gata6: involved in, IMP (has input Edn1; has input Tbx3) PMID:33443158
- Gfap: acts upstream of or within positive effect, IMP (has input Slc1a1; has input Slc1a3) PMID:15135219
- Gimap6: acts upstream of or within, IMP (occurs in splenocyte) PMID:29718959
- Gkn2: acts upstream of or within, IMP PMID:32226647
- Gli2: acts upstream of or within, IMP PMID:23201751 | involved in, IMP PMID:29659575
- Gli3: acts upstream of or within, IMP PMID:23201751
- Gm10768: acts upstream of or within positive effect, IDA PMID:29363576
- Gm12610: acts upstream of or within, IMP PMID:37953645
- Gm13030: acts upstream of or within, IMP PMID:31436535
- Gm14376: acts upstream of or within, IDA PMID:37236343
- Gm15222: acts upstream of or within, IDA PMID:35531098; IMP PMID:35531098
- Gm15290: acts upstream of or within positive effect, IDA PMID:28943435; IMP PMID:28943435
- Gm2044 (predicted gene 2044): acts upstream of or within, IMP PMID:37612724
- Gm28836: involved in, IDA (has input Adam10) PMID:30560934
- Gm527: acts upstream of or within, IMP (occurs in dentate gyrus) PMID:37248637
- Gm614: acts upstream of or within, IMP (occurs in germinal center B cell) PMID:33193409
- Gnat2: acts upstream of or within, IMP PMID:23580486
- Golph3 (golgi phosphoprotein 3): involved in, ISS; IEA; ISO
- Gopc: acts upstream of or within, ISS (has input Abcc2) PMID:27834195
- Gorasp2: acts upstream of or within, IMP PMID:39765234
- Gpr180: acts upstream of or within, IMP PMID:37111058
- Grb10: acts upstream of or within negative effect, IMP (has input Il6; has input Ccl2) PMID:26941017
- Grhl3: involved in, IMP (has input Ecm1; has input Alox12b; has input Alox12e; has input Fmo2; has input Smpd3) PMID:27208706
- Grm2: acts upstream of or within, IMP (occurs in hippocampus; has input Slc1a1; has input Grm3; has input Grin2a) PMID:18720515
- Grm3: acts upstream of or within, IMP (occurs in hippocampus; has input Slc1a2; has input Grm3; has input Slc1a3) PMID:18720515
- Grm6 (glutamate receptor, metabotropic 6): acts upstream of or within, IMP PMID:36179691
- Gse1: acts upstream of or within, IMP (occurs in trophoblast giant cell) PMID:37019373
- Gtf2b: involved in, IMP PMID:24244602; IEA
- Gusb: acts upstream of or within, IMP (occurs in growth plate cartilage chondrocyte) PMID:19375967; IGI with Tlr4 PMID:20018674; IMP PMID:21944884; IMP (occurs in hippocampus) PMID:27053151; 1 more
- Hadhb: involved in, IMP (occurs in macrophage; has input Il1a; has input Il6) PMID:32513690
- Haspin: involved in, IMP (has input Birc5) PMID:25645018
- Hdac3: involved in, IMP PMID:32467224
- Helt: acts upstream of or within, IMP (occurs in midbrain) PMID:16968817
- Herc1: acts upstream of or within, IMP (occurs in mesenchymal stem cell) PMID:36635269; IMP (occurs in osteocyte) PMID:36635269
- Hfe: acts upstream of or within, IMP (has input Abcg2; has input Abcc4) PMID:32239172; IMP (occurs in intestine; has input Trp53) PMID:32239172
- Hipk2: acts upstream of or within, IGI with Hmga1 PMID:31582725
- Hmga1: acts upstream of or within, IMP PMID:15713121; IMP (has input Rag2) PMID:15713121; IMP PMID:15924147; IMP PMID:19460132; 4 more
- Hnf1b (HNF1 homeobox B): acts upstream of or within, IMP PMID:26292219
- Hnf4a: acts upstream of or within, IMP PMID:36504079
- Hnf4g: acts upstream of or within, IMP PMID:36504079
- Hps1: acts upstream of or within negative effect, IMP PMID:31272455
- Hs2st1: acts upstream of or within, IMP PMID:32201365
- Hsd17b1: acts upstream of or within, IMP (has input Naglu) PMID:29180785
- Hsf1: acts upstream of or within, IDA PMID:28246289
- Hspa12b: acts upstream of or within, IMP (happens during response to lipopolysaccharide; has input Icam1; has input Ptgs2) PMID:26428851
- Htt: acts upstream of or within, IMP (has input Neat1; has input Abhd11os) PMID:30391555
- Iah1: acts upstream of or within, IMP (occurs in epididymal fat pad) PMID:32407372
- Ier3ip1: acts upstream of or within, IMP PMID:36322741
- Ifitm2 (interferon induced transmembrane protein 2): acts upstream of or within, IMP PMID:30365177
- Ifitm3: acts upstream of or within, IMP PMID:30365177
- Ifnar1: involved in, IMP (has input Gm11772) PMID:31623059
- Ift80: acts upstream of or within, IMP PMID:32227389
- Igf2bp1: acts upstream of or within, IMP (has input Cdiptos) PMID:35122073
- Ikbke: involved in, IMP (part of immune response) PMID:21822257
- Il17a: involved in, IDA PMID:31164412
- Il1rl2: acts upstream of or within, IMP PMID:33087566
- Il2: acts upstream of or within, IDA (has input Flicr) PMID:28396406
- Il33: involved in, IDA PMID:32144162
- Il6: acts upstream of or within positive effect, IDA (part of sodium ion transport; has input Scnn1a; has input Scnn1g; has input Scnn1b; has input Prss8) PMID:20504903
- Inf2: acts upstream of or within, IDA PMID:21278336
- Inhba: acts upstream of or within, IMP PMID:32274496; IMP PMID:32954300
- Inppl1: acts upstream of or within, IGI with Cd2ap PMID:28878342
- Iqch: acts upstream of or within, IMP (occurs in testis) PMID:36975404
- Isl1 (ISL1 transcription factor, LIM/homeodomain): acts upstream of or within, IDA (has input Arhgap36) PMID:31305241
- Itgb6: acts upstream of or within, IMP (part of bronchiole development; has input Mmp12) PMID:12634787 | acts upstream of or within negative effect, IMP PMID:23264742; IMP PMID:30467097
- Iws1: acts upstream of or within, IMP (occurs in embryonic stem cell) PMID:21874018 | involved in, IEA
- Jarid2: acts upstream of or within, IMP (occurs in embryonic stem cell) PMID:21874018
- Junb: involved in, IMP (has input Sox10) PMID:21203491
- Jund: acts upstream of or within, IMP PMID:22990073
- Kbtbd2: acts upstream of or within positive effect, IMP (has input Pik3r1) PMID:27708159
- Kcnj1: acts upstream of or within, IMP PMID:21081491
- Kcnj8: acts upstream of or within, IMP (has input Ostn) PMID:26828268; IMP PMID:29540778; IMP PMID:30315808
- Kcnq1ot1: involved in, IMP (has input Mir701) PMID:32060985
- Kcnq2: acts upstream of or within, IMP PMID:18483067; IMP PMID:20885443; IMP PMID:21466805; IMP PMID:23977150; 2 more
- Kcnq3: acts upstream of or within, IMP PMID:18483067; IMP PMID:20885443; IMP PMID:21466805; IMP (has input Kcnq2; has input Kcnq3) PMID:24333508
- Kctd12: acts upstream of or within, IGI with Kctd8 (occurs in cholinergic neuron; occurs in habenula; occurs in axon terminus) PMID:35017224; IMP (occurs in cholinergic neuron; occurs in habenula; occurs in axon terminus) PMID:35017224
- Kctd8: acts upstream of or within, IGI with Kctd12 (occurs in cholinergic neuron; occurs in habenula; occurs in axon terminus) PMID:35017224; IMP (occurs in cholinergic neuron; occurs in habenula; occurs in axon terminus) PMID:35017224
- Kctd9: acts upstream of or within, IMP (occurs in natural killer cell) PMID:31024568
- Kdm5c: acts upstream of or within, IMP (occurs in embryonic stem cell) PMID:21874018
- Klf2: acts upstream of or within, IMP (occurs in embryonic stem cell) PMID:21874018
- Klf4: acts upstream of or within, IMP (occurs in embryonic stem cell) PMID:21874018 | involved in, IMP (has input Ecm1; has input Alox12b; has input Alox12e; has input Fmo2; has input Smpd3) PMID:27208706; IMP PMID:32467224

Identifier: GO:0010467
Parent terms: is a macromolecule biosynthetic process
Child terms with annotated genes: RNA-templated transcription (3); cytokine production (19); production of molecular mediator of immune response (59); DNA-templated transcription (482); RNA processing (3051); mRNA export from nucleus (65); protein maturation (610); mitochondrial gene expression (147); protein biosynthetic process (443); gene expression involved in extracellular matrix organization (3)
